Organism: Xenopus laevis
Source: Gene Ontology annotations
Aspect: molecular function
Evidence codes: IEA electronic annotation

Genes annotated directly (1):
- umps.L (uridine monophosphate synthetase L homeolog): enables, IEA

GO term: orotidine-5'-phosphate decarboxylase activity
Catalysis of the reaction: H+ + orotidine 5'-phosphate = CO2 + UMP.
Identifier: GO:0004590
Parent terms: is a carboxy-lyase activity
